# SNU81

Organism: Homo sapiens
Source: Harmonizome dataset CCLE Cell Line Gene CNV Profiles
Set type: cell line
Association: gene-cell line associations by copy number variation of gene across cell lines
Measurement: copy number variation by microarray

cell line derived from large_intestine (Cancer Cell Line Encyclopedia)

High copy number (49):
- LINC00693 (long independently transcribed non-coding RNA 693)
- NEK10 (NIMA related kinase 10)
- SLC4A7 (solute carrier family 4 member 7)
- EOMES (eomesodermin)
- AZI2 (5-azacytidine induced 2)
- CMC1 (C-X9-C motif containing 1)
- EIF1B (eukaryotic translation initiation factor 1B)
- LARP1B (La ribonucleoprotein 1B)
- PGRMC2 (progesterone receptor membrane component 2)
- ENTPD3-AS1 (ENTPD3, EIF1B and MYRIP antisense RNA 1)
- ZNF619 (zinc finger protein 619)
- ZNF621 (zinc finger protein 621)
- ZNF620 (zinc finger protein 620)
- ENTPD3 (ectonucleoside triphosphate diphosphohydrolase 3)
- RPL14 (ribosomal protein L14)
- H3P6 (H3 histone pseudogene 6)
- LOC221122
- TP53I11 (tumor protein p53 inducible protein 11)
- NYAP2 (neuronal tyrosine-phosphorylated phosphoinositide-3-kinase adaptor 2)
- ZCWPW2 (zinc finger CW-type and PWWP domain containing 2)
- ULK4 (unc-51 like kinase 4)
- EIF1B-AS1 (EIF1B antisense RNA 1)
- MYRIP (myosin VIIA and Rab interacting protein)
- OR52E4 (olfactory receptor family 52 subfamily E member 4)
- MLPH (melanophilin)
- CTNNB1 (catenin beta 1)
- DUSP22 (dual specificity phosphatase 22)
- LRP4 (LDL receptor related protein 4)
- LRP4-AS1 (LRP4 antisense RNA 1)
- CKAP5 (cytoskeleton associated protein 5)
- LOC100288069 (uncharacterized LOC100288069)
- TSPAN8 (tetraspanin 8)
- SNORD67 (small nucleolar RNA, C/D box 67)
- OR11H2 (olfactory receptor family 11 subfamily H member 2)
- MIR5582 (microRNA 5582)
- RAPGEF4 (Rap guanine nucleotide exchange factor 4)
- TEKTL1 (tektin like 1)
- LOC100132352
- OR4K1 (olfactory receptor family 4 subfamily K member 1)
- OR4K5 (olfactory receptor family 4 subfamily K member 5)
- OR4M1 (olfactory receptor family 4 subfamily M member 1)
- OR4Q3 (olfactory receptor family 4 subfamily Q member 3)
- OR4K2 (olfactory receptor family 4 subfamily K member 2)
- OR4N2 (olfactory receptor family 4 subfamily N member 2)
- MAP3K20 (mitogen-activated protein kinase kinase kinase 20)
- CASP14 (caspase 14)
- ZNF408 (zinc finger protein 408)
- F2 (coagulation factor II, thrombin)
- OR1I1 (olfactory receptor family 1 subfamily I member 1)

Low copy number (32):
- MCHR2-AS1 (MCHR2 antisense RNA 1)
- CFAP77 (cilia and flagella associated protein 77)
- UBL4A (ubiquitin like 4A)
- GLRA2 (glycine receptor alpha 2)
- RMDN2 (regulator of microtubule dynamics 2)
- PDE1C (phosphodiesterase 1C)
- NHSL2 (NHS like 2)
- OR52N1 (olfactory receptor family 52 subfamily N member 1)
- OR52N5 (olfactory receptor family 52 subfamily N member 5)
- LILRA3 (leukocyte immunoglobulin like receptor A3)
- ARHGAP21 (Rho GTPase activating protein 21)
- ADCY2 (adenylate cyclase 2)
- PLCXD3 (phosphatidylinositol specific phospholipase C X domain containing 3)
- C9orf153 (chromosome 9 open reading frame 153)
- ELOVL2-AS1 (ELOVL2 antisense RNA 1)
- CLTCL1 (clathrin heavy chain like 1)
- MPG (N-methylpurine DNA glycosylase)
- ATP13A4 (ATPase 13A4)
- SIL1 (SIL1 nucleotide exchange factor)
- CD36 (CD36 molecule (CD36 blood group))
- RHBDF1 (rhomboid 5 homolog 1)
- TMPRSS11E (transmembrane serine protease 11E)
- HBZ (hemoglobin subunit zeta)
- COL6A3 (collagen type VI alpha 3 chain)
- PIP4K2A (phosphatidylinositol-5-phosphate 4-kinase type 2 alpha)
- NPRL3 (NPR3 like, GATOR1 complex subunit)
- BANP (BTG3 associated nuclear protein)
- ROBO2 (roundabout guidance receptor 2)
- CYP4F12 (cytochrome P450 family 4 subfamily F member 12)
- CERS6 (ceramide synthase 6)
- KIT (KIT proto-oncogene, receptor tyrosine kinase)
- CRIM1 (cysteine rich transmembrane BMP regulator 1)
